Organism: Homo sapiens
Source: Enrichr library Orphanet Augmented 2021
Set type: genes associated with a disease
Resource: http://www.orphadata.org/

Genes (103):
AARS1 ACIN1 ANKRD13B ANKRD52 ATAT1 ATIC ATN1 ATXN2L BAZ1B BCL9 BCORL1 CAD CBX2 CHD4 CHERP CKAP5 CNOT3 CPSF7 DDX42 DHX33 DROSHA EIF3A EIF3C EIF4G1 EIF5B
EP400 FASN FOXRED2 GANAB GCN1 HCFC1 HCN3 HNRNPA1 HNRNPA2B1 HNRNPA3 HNRNPAB HNRNPD HNRNPM HNRNPUL1 HSP90AA1 HSP90AB1 HTATSF1 HUWE1 ILF3 INCENP IPO9 JADE3 KHDRBS1 KHSRP KPNB1
LARP1 LAS1L LMNB2 MDC1 MED12 MED14 MEX3A MTA1 NAT10 NOLC1 NONO NUCLEOLIN NUP188 PAICS PELP1 PNN POLR2A POM121 POM121C PPRC1 PRPF8 PRRC2A PRRC2B RAD54L SAP130
SCAF4 SETD1A SETD5 SF3B2 SMARCA4 SMARCC1 SMARCD1 SMC1A SMPD4 SNRNP200 SRRM2 SRRT SSRP1 SUPT16H SUPT6H TAF15 TARDBP TCOF1 TICRR TIMELESS TNPO2 UBA1 UBAP2L UBQLN4 UPF3B
XPO5 ZDHHC9 ZMYM3

Set: Lujan-Fryns syndrome ORPHA:776
